GO term: proton-transporting ATP synthase complex
Species: Sus scrofa
Database: Gene Ontology annotations
Description: A proton-transporting two-sector ATPase complex that catalyzes the phosphorylation of ADP to ATP during oxidative phosphorylation. The complex comprises a membrane sector (F0) that carries out proton transport and a cytoplasmic compartment sector (F1) that catalyzes ATP synthesis by a rotational mechanism; the extramembrane sector (containing 3 a and 3 b subunits) is connected via the d-subunit to the membrane sector by several smaller subunits. Within this complex, the g and e subunits and the 9-12 c subunits rotate by consecutive 120 degree angles and perform parts of ATP synthesis. This movement is driven by the hydrogen ion electrochemical potential gradient.
Identifier: GO:0045259
Synonyms: F1-F0 complex; hydrogen-translocating F-type ATPase complex; hydrogen-transporting ATP synthase complex
Parent terms: is a proton-transporting two-sector ATPase complex; is a cation channel complex; is a respiratory chain complex; is a catalytic complex
Aspect: cellular component
Evidence codes: IBA biological aspect of ancestor; IEA electronic annotation; ISS sequence or structural similarity

Genes annotated directly (8):
- ATP5MK (ATP synthase membrane subunit k): part of, IBA; IEA
- ATP5MF (ATP synthase membrane subunit f): part of, ISS
- ATP5F1D (ATP synthase F1 subunit delta): part of, IEA; ISS
- ATP5PB (ATP synthase peripheral stalk-membrane subunit b): part of, IBA; IEA
- ATP5PO (ATP synthase peripheral stalk subunit OSCP): part of, IEA; ISS
- ATP5MC1 (ATP synthase membrane subunit c locus 1): part of, IEA; IBA; ISS
- ATP5ME (ATP synthase membrane subunit e): part of, ISS; IEA
- A0A287A2B0: part of, IBA; IEA

Genes annotated directly: part of, IEA; IBA (8):
- ATP5MC3 (ATP synthase membrane subunit c locus 3)
- LOC100519871 (ATP synthase F(0) complex subunit C1, mitochondrial pseudogene)
- A0A8D0RAI5
- ATP5MC2 (ATP synthase membrane subunit c locus 2)
- A0A287ANB6
- F1SMF9
- ATP5F1B (ATP synthase F1 subunit beta)
- A0A8W4FN03

Genes annotated directly: part of, IBA (6):
- A0A287ATV8
- A0A287BN31
- A0A287BQK5
- A0A8W4F7B9
- A0A8W4FE74
- ATP5MJ (ATP synthase membrane subunit j)

Genes annotated directly: part of, IEA (8):
K7GS22, ATP5MG, ATP5F1C, A0A8W4FHQ9, ATP5PD, A0A4X1VAU5, A0A8W4F7J4, A0A8W4FIE7

Genes annotated directly: part of, IEA; ISS; IBA (4):
ATP5F1A, ATP5PF, ATP6, ATP8
